Organism: Homo sapiens
Source: MSigDB 2026.2.Hs, Human Phenotype Ontology

Members (8):
RLBP1 FSD1L ACO2 CYP4V2 CFI EFEMP1 HKDC1 CFH

Gene list: HP_PARACENTRAL_SCOTOMA
Paracentral scotoma
Exact source: HP:0030528
